Organism: Homo sapiens
Source: Harmonizome dataset DepMap CRISPR Gene Dependency
Set type: cell line
Association: gene-cell line associations by sensitivity of cell line to gene knockdown
Measurement: relative cell proliferation

Genes (679):
CYP2E1 KLKB1 E2F8 OR14C36 HMX2 KNDC1 ZNF891 SLC9A1 HMGB2 ALDH1A3 CFAP46 PDIA2 MICU1 MROH1 ZMYND19 PSIP1 NARF ETV5 TMEM259 IGSF9B ZNF668 ADAP1 DOCK2 SST AFDN
LMO2 ARHGAP39 ABCD4 SLC6A13 ZNF517 LYL1 GSE1 PTGIR PDCD10 GFI1 OR1K1 ISG15 ECHS1 CCM2 PDE6B DISP3 SPATC1 BBC3 KIF26A SRPK1 CHL1 VSX2 CALY SH3PXD2A ZSCAN18
WDR37 ATP8B3 EGFL7 CEBPE GRTP1 ING5 HASPIN OR2M4 ENTPD8 DACH1 OR8B4 MYOM2 ARC VAV2 SPRY3 PLEKHG4B SPI1 SAMHD1 MMD ADGRA1 TPO NFATC1 SLC23A3 CRMP1 SERPINB1
NHLRC4 TLE5 TRIM52 SORBS2 SYCE1 MIDN PROZ SLC47A2 GAS6 KLK5 KRT71 RPS6KA1 FAM110A SLC28A1 TUBB3 OR11L1 MVB12A TOP2B SLC26A1 ZNF555 GLB1L3 PLK3 LMCD1 WDR11 PTX4
RUNX1 IL17RC NAT14 CAV3 COX8C STMN3 FLYWCH2 PIEZO1 UPF3A SLC9A3 DTX2 FLI1 MED13L MUC16 UTS2R GPS2 ZNF606 BET1L OR14I1 FOXQ1 P2RX7 DCAF8 AZIN1 FTCD TERF2IP
SLC5A3 PSD SLC9D1 TMEM225 LMF2 KAT6A OR2W3 GALT MSL3 MTCL2 TRPC3 COL6A2 ZNF200 LEFTY1 HOXA2 GATA2 TPK1 ALAD GALNT9 DSCAML1 FLT4 RENBP PCDHGB4 WBP2NL SLC52A3
ZNF436 RERE HES4 HDGFL2 IGFALS STPG3 SYNC PIAS4 ATP2C2 DPEP1 UNC5A VAV1 WDR90 DLK1 DDRGK1 ZNF695 RASSF1 PDGFA TRIP12 NSD1 PRKAG3 NGLY1 C5orf47 PUS1 SHC2
MXRA8 SLC16A3 CEBPA CDH15 ACP3 OR2T10 INSR TRMT1L ZNF239 ATP4B RARA RASGEF1C OR13G1 EPHA2 ICMT TTLL4 OR1C1 CITED2 RELT SUPT7L KRIT1 JARID2 DDI2 CNTN4 STK32C
NFATC3 OR6C3 FCN2 MAGT1 SECTM1 ZFP64 FANCA AKAP3 DNAJB11 JADE2 BRSK2 PREX1 DIP2A TRPM2 FSTL3 SDF4 KHSRP ANKRD13D ELF2 OR51E2 TCL1B LRRC14 HGFAC PKP3 PUS3
FAM114A2 OR11A1 SMCR8 CNOT4 SLIT3 ARHGAP32 EVPL CAMKK2 VASH1 ST6GALNAC1 CCNL2 DCUN1D2 FBXO7 DNAJC2 BRD9 CSNK1G2 PDE6G MED16 MOV10L1 SERPINA9 OR2C3 OR2B11 AKT1 TRABD ZNF84
KCNB1 PPM1N SLC35F3 HDAC8 TM6SF1 HAX1 F7 JMJD1C SLX4 CALCOCO1 NCDN GRIN1 GJA4 PLEKHG6 RAVER1 HNRNPD TMEM255B OAZ1 SIK3 KCNJ4 RABGAP1L CEP68 CFB TYMP TNRC18
PROP1 SLC36A1 TRIB3 RAF1 DAZAP1 ART3 ATXN2L CYP2W1 C4orf46 HNRNPA3 ERCC1 CHRNA10 CNPY2 C11orf58 JAG2 FAM193A UCHL1 EML1 COX19 GPATCH8 STS HEXD APC2 FBRSL1 MTCH2
SIRPB2 IRF2BP2 OR6K2 GNG5 MARF1 CD320 BSDC1 CLPB SIRPG ANKRD65 MYL5 LIPT1 PTP4A2 OR2L3 SMIM17 ADAM22 EIF4EBP3 DIRAS1 MYB KMT2A OR2T6 TPRG1L ARTN MBNL1 RBFOX3
ERCC4 SLC39A4 TMEM239 ZC3H3 TPCN1 EIF4E2 ERI1 NAGS LCE4A LY6H PIGZ PRR35 NSFL1C AOC3 ZIC3 ADARB1 RHOG IKZF5 OR2M3 PPOX LCP2 CEND1 PLEKHO1 CHRNA5 ADGRA3
OR56B1 REXO4 OR10A4 SUCNR1 DMRTC2 SGSM1 ZC3H10 ULK1 LRRN1 ATPAF2 CABP4 PPCDC SMARCD1 BRPF1 STAC ANKRD11 NKX6-2 FAM114A1 CACNA1B ZWILCH MAD1L1 PID1 HTRA2 LTC4S H3C7
FURIN HSPB1 CCNJ MAPK11 SETD5 TECR KLB PRSS3 HHEX SIRT3 LMF1 PHF21B ZRANB1 PAXIP1 MYL11 ZNF329 TARBP2 ANKRD37 RAC2 ZNF577 SUN1 ZNF592 CATSPERD UROS WDR88
LDB1 PET117 ALAS1 FCN3 SLC25A34 PDLIM4 PSG2 STAU2 OR4D5 SHOC2 SMOX MYT1L PDXK SERPINA4 MCF2L GOLGA3 MED23 KLHL17 CCND3 ITPK1 CAB39 MTG1 AFF2 TPH1 MCAM
FANCF SETD1B ARHGEF19 ODR4 KDSR PSMF1 CEP43 PDCD6 CASKIN1 FOXN3 HLA-C CCDC110 MANEAL KRTAP19-3 NPAS1 CBFB SP1 YTHDC2 SPRN EMX2 OR51M1 MAPK15 GATC CCDC43 ZNF706
ZNF10 FNDC10 ZEB2 NAP1L4 FAM111B SEC62 OR2AG1 NLRP8 PLG NXPH4 SCO1 OR2M7 HLA-G MBD2 TPRX1 STT3A USP18 C20orf141 HNRNPAB RAI1 CCDC134 MEF2A CMC4 YME1L1 FDX1
HK2 MAFK OSBPL10 GPIHBP1 FANCI CMTR2 KLF9 MC1R ATP1B3 PDGFB GMNC UNC93A CAMTA1 WDR4 CEL MMP17 VLDLR GTF2H5 PIKFYVE RHO B9D1 LRRC61 FADD HSPA14 JMY
ZNF225 BRI3BP FAM222B DYRK1A OR2T27 EMC6 RERG MEX3A SLC16A14 DNAAF5 CCDC85C FAAP100 CCDC183 ERMARD SENP2 TMA7 MTHFD1L ENTPD2 COA3 DOLPP1 PON1 PGM3 HNRNPA2B1 DUOXA1 MMGT1
SLC22A23 GRINA OAZ3 RAP1GDS1 RILP GALNT14 KRTAP13-2 NR0B2 MRNIP NFE2L1 IRS2 MAP2K1 HSPB8 SHKBP1 SLC50A1 NCS1 BRIP1 GPATCH2L DENND1C OR7D4 VPS53 NLRP13 ABCA2 SMIM24 SLC20A1
FAM110D DLD DLGAP2 ESCO2 PGGHG PNRC2 TMEM82 TMEM278 PAGR1 NMNAT1 DYNLT2 HPS1 TBCCD1 TJP3 KAT7 GCLC OR2T35 ZNF623 NADK CDK10 CANT1 CHID1 OR2T2 EPS8L2 PLA2G4E
TADA2B PAK1 PEX5L METTL8 WDTC1 DNAJB12 CD7 PITPNB RSAD2 SETD3 GOT1 PACS2 MIMS1 UTF1 HAT1 SHROOM2 CXXC1 CIMAP1A RRH ESYT2 ATG2A OLA1 MAPK7 ARID3A MEIS1
OR2T29 NGRN PAK4 EIF4E1B STAG2 TMEM260 NEFM TRIM28 AURKAIP1 PLPPR3 PGC MED25 MEN1 ZNF778 TMEM266 FANCL PSMB9 POFUT2 EBAG9 TIPARP STRADB SLC7A7 ZFP36L2 DVL1 GLRA3
TADA1 ASCL4 LRRC3 ENOSF1 GRM6 TOP3B PPP1R35 CHKB EFHD2 PRAP1 C6orf15 GPSM1 TAF5L PLXNB2 ZMYND8 SCO2 FBXL15 SUB1 MTHFD1 COMMD5 PABIR1 MAPK14 COL4A3 ZNF341 PRRC2A
EEF1A2 MOSMO KLF3 ELK4 HMBS DNASE2 FIS1 SQSTM1 UFSP2 MOK TPSG1 PIGH PINK1 TRUB2 CSRP3 ASB7 TAL1 NTSR1 SAMD10 GATAD2A LCE3A ZNF418 TBL1XR1 ENDOG CCNA1
PDZD4 WTIP TEDC1 PRSS55

Set: SHI1
Link: https://depmap.org/portal/cell_line/ACH-001647
